GO0051591 response to camp
Mus musculus, miEAA, miRWalk GO mature

microRNAs (14):
mmu-let-7b-5p, mmu-miR-103-3p, mmu-miR-146a-5p, mmu-miR-149-5p, mmu-miR-15a-5p, mmu-miR-19b-3p, mmu-miR-26a-5p, mmu-miR-297a-5p, mmu-mir-29a, mmu-miR-301b-3p, mmu-miR-340-5p, mmu-miR-425-5p, mmu-miR-541-5p, mmu-miR-9-5p
